Organism: Rattus norvegicus
Source: MSigDB C2, Enrichment Map gene sets
Note: members projected from human orthologs

Genes (5):
Cela1, Cela2a, Cela3b, Elane, Grn

Pathway: BIOCARTA_PEPI_PATHWAY
